Organism: Mus musculus
Source: DIANA-TarBase v9

Targets supported by HITS-CLIP (2):
- Stip1 (stress-induced phosphoprotein 1)
- Xpo5 (exportin 5)

microRNA: mmu-miR-6956-5p
